myosin
Homo sapiens, Harmonizome dataset Phosphosite Textmining Biological Term Annotations

Set type: biological term
Association: protein-biological term associations by occurrence of biological term in abstracts of publications describing phosphosite on protein
Measurement: association by text-mining

Genes (129):
AATF ABL1 ACACA ACE ADD1 AKT1 ARHGDIA ARHGEF2 BCAR1 BCL2L11 BMF CALD1 CEBPB CFL1 CNN1 CNN3 CRYAB CTTN DAPK2 DAPK3 DLG4 DLGAP1 DPYSL2 DYNLL1 DYNLL2
ELAVL1 EP300 EPHA3 EZR FLNA FOSL2 FOXO1 FOXO3 G6PD GCSAM GRIA2 H3C1 HSPB6 INSR IRS1 ITGA4 ITGB3 ITPR1 LATS1 LIMK1 LIMK2 MAP2K1 MAPK1 MAPK14 MAPK3
MAPK8 MAPK9 MEF2C MIP MLC1 MSN MTOR MYBPC1 MYBPC3 MYH10 MYH14 MYH2 MYH9 MYL12B MYL2 MYL7 MYL9 MYLK MYLK2 MYO5A MYO6 MYOD1 MYOM1 MYOM2 NCAM1
NF2 OPTN PAK1 PARVA PDE5A PDHA1 PKN1 PKN2 PLA2G4A PLK1 PPP1R12A PPP1R12B PPP1R12C PPP1R14A PPP1R14B PPP1R14C PPP1R2 PRKAA1 PRKACA PRKAR1A PRKAR2A PRKCA PTK2 PTK2B PXN
RAB11FIP2 RAF1 RDX RGS2 RHOA ROCK2 RPH3A RPS6 RPS6KB1 RRN3 SCG5 SDCBP SHC1 SLC9A3 SMTNL1 SPRY2 SRC STAT3 STK3 STK4 SVIL TNNI3 TNNT2 TPM1 TTN
VASP VCL VIM YAP1
